Pan lymphocyte, Liver
Mus musculus, CellMarker 2.0

Cell Ontology: CL:0000542
Papers: XYZeq: Spatially resolved single-cell RNA sequencing reveals expression heterogeneity in the tumor microenvironment. Science advances 2021 (PMID 33883145)
Tissue: Liver
Condition: normal

Marker genes (1):
- Il18r1 (interleukin 18 receptor 1): experiment (PMID 33883145)
